Organism: Sus scrofa
Source: Gene Ontology annotations
Aspect: biological process
Evidence codes: IBA biological aspect of ancestor; IEA electronic annotation; ISS sequence or structural similarity

Genes annotated directly (3):
- CBARP (CACN subunit beta associated regulatory protein): involved in, IBA; IEA
- F1RTW1: involved in, ISS
- STXBP3 (syntaxin binding protein 3): involved in, IEA

GO term: negative regulation of calcium ion-dependent exocytosis
Any process that stops, prevents, or reduces the frequency, rate or extent of calcium ion-dependent exocytosis.
Identifier: GO:0045955
Synonyms: down regulation of calcium ion-dependent exocytosis; down-regulation of calcium ion-dependent exocytosis; downregulation of calcium ion-dependent exocytosis
Parent terms: is a regulation of calcium ion-dependent exocytosis; is a negative regulation of regulated secretory pathway
Regulates: negatively regulates calcium-ion regulated exocytosis
